Organism: Homo sapiens
Source: Gene Ontology annotations
Aspect: molecular function
Evidence codes: IBA biological aspect of ancestor; IDA direct assay; IEA electronic annotation; IPI physical interaction

Genes annotated directly (3):
- EDN1: enables, IDA PMID:10770212; IPI with EDNRB PMID:1713452; IBA; IEA
- EDN3: enables, IPI with EDNRB PMID:1713452; IBA
- EDN2: enables, IPI with EDNRB PMID:1713452; IBA

GO term: endothelin B receptor binding
Binding to an endothelin B receptor.
Identifier: GO:0031708
Parent terms: is a bombesin receptor binding
